# PIP(20:3(5Z,8Z,11Z)/18:0)

Organism: Homo sapiens
Source: Harmonizome dataset HMDB Metabolites of Enzymes
Set type: metabolite
Association: protein-metabolite associations by manual literature curation
Measurement: association by literature curation

Genes (80):
PLCD4, ATP11B, ATP11C, PLA1A, PLSCR4, PLCD3, PLCD1, PLCG2, ACAP1, PIGH, PITPNM2, PITPNC1, PIK3CB, ATP9A, PIK3CG, PIGQ, ATP8B4, PIGZ, ATP11A, ASAP1, PIGN, PIGM, PTDSS1, PLCXD3, PREX1,
PLSCR3, ATP8B3, PIGL, ATP8A1, INPPL1, PIGS, PLCXD2, ATP10D, PLCZ1, PIP4P1, PIGX, PTDSS2, PIGA, PITPNA, PIGV, PIGW, PLCB4, PLSCR1, PLSCR2, PIP4P2, PLTP, PLSCR5, PLCB3, PLCE1, PLCXD1,
ATP10A, PLCH2, PIGF, PLCB1, PLCG1, CAVIN2, PIGT, ATP8B1, PIK3C3, PITPNM3, PLCB2, ATP8A2, PIGO, ATP10B, PTEN, PIGY, PIGB, PITPNB, PLEKHA8, TPTE2, PITPNM1, PIGC, INPP5D, PIGU, PISD,
PIK3CD, ATP8B2, PIGG, PIK3CA, PLCH1

Link: http://www.hmdb.ca/metabolites/HMDB10006
